Organism: Homo sapiens
Source: Harmonizome dataset GO Molecular Function Annotations 2025
Set type: molecular function
Association: gene-molecular function associations from curated gene annotations
Measurement: association by literature curation

Genes (30):
- SIRT3 (sirtuin 3)
- SIRT5 (sirtuin 5)
- ALDH1B1 (aldehyde dehydrogenase 1 family member B1)
- RNLS (renalase, FAD dependent amine oxidase)
- BDH2 (3-hydroxybutyrate dehydrogenase 2)
- SIRT2 (sirtuin 2)
- SIRT6 (sirtuin 6)
- HPGD (15-hydroxyprostaglandin dehydrogenase)
- SORD (sorbitol dehydrogenase)
- SIRT7 (sirtuin 7)
- PCDHB16 (protocadherin beta 16)
- ALDH1A1 (aldehyde dehydrogenase 1 family member A1)
- NUDT6 (nudix hydrolase 6)
- HSD17B8 (hydroxysteroid 17-beta dehydrogenase 8)
- ADH7 (alcohol dehydrogenase 7 (class IV), mu or sigma polypeptide)
- ALDH2 (aldehyde dehydrogenase 2 family member)
- SIRT4 (sirtuin 4)
- NNT (nicotinamide nucleotide transhydrogenase)
- HADH (hydroxyacyl-CoA dehydrogenase)
- UXS1 (UDP-glucuronate decarboxylase 1)
- CRYL1 (crystallin lambda 1)
- PARP15 (poly(ADP-ribose) polymerase family member 15)
- ZC3HAV1 (zinc finger CCCH-type containing, antiviral 1)
- CTBP1 (C-terminal binding protein 1)
- PARP9 (poly(ADP-ribose) polymerase family member 9)
- PARP14 (poly(ADP-ribose) polymerase family member 14)
- GRID1 (glutamate ionotropic receptor delta type subunit 1)
- SIRT1 (sirtuin 1)
- QDPR (quinoid dihydropteridine reductase)
- CRYZ (crystallin zeta)

Set: NAD binding
Link: http://amigo.geneontology.org/amigo/term/GO:0051287
